GO term: cell proliferation in midbrain
Species: Bos taurus
Database: Gene Ontology annotations
Description: The multiplication or reproduction of cells, resulting in the expansion of a cell population in the midbrain.
Identifier: GO:0033278
Synonyms: cell proliferation in mesencephalon
Parent terms: is a neural precursor cell proliferation; part of midbrain development
Aspect: biological process
Evidence codes: IEA electronic annotation

Genes annotated directly (2):
- WNT1 (Wnt family member 1): involved in, IEA
- WNT2 (Wnt family member 2): involved in, IEA
